Organism: Macaca mulatta
Source: Gene Ontology annotations
Aspect: cellular component
Evidence codes: IBA biological aspect of ancestor; IEA electronic annotation; ISS sequence or structural similarity

Genes annotated directly (4):
- APOA4 (apolipoprotein A4): is active in, IBA
- APOE (apolipoprotein E): is active in, IBA | located in, ISS
- APOA5 (apolipoprotein A5): is active in, IBA
- APOA1 (apolipoprotein A1): is active in, IBA

Genes annotated directly: located in, IEA (5):
ARRDC4 SLC11A2 HAS2 HEXD ARRDC1

Further genes annotated to more specific terms (87):
NAGLU, PROM2, SCNN1B, HSPA8, GPRC5D, ANPEP, PMEL, CD9, TSG101, SLC12A1, AGO2, LAMP2, RAB11A, BLOC1S6, SDC1, H2BC10, PKHD1, SCNN1G, SLC2A4, CD63, HNRNPA2B1, ATG9A, SLC26A4, DICER1, ANXA1,
IL1B, BHMT2, CD274, GARS1, PKD2, GPRC5A, AOC1, PDCD6IP, H2AC6, VASN, FN1, ACTG1, SLC12A3, PKD1, AHNAK, AQP2, CLIC1, RAB5B, SNAPIN, MYOC, BAG6, FASLG, RAB4A, SNX18, ALB,
ICAM1, NSUN2, TFRC, SORD, SRI, ADAM15, XPNPEP2, ABCB6, ITGA2B, RAP2B, CD81, CA4, LOC100425407, ALDOA, AP3D1, PLAA, SDCBP, ANXA2, TMEM98, EPCIP, PROM1, CD47, PODXL, GPRC5C, EGF,
SLC30A3, CUBN, SLC9A3, SCNN1A, ACE, GPRC5B, AP3B1, DEFB1, CD86, HSPA4, QSOX1, SERPINE1

GO term: extracellular vesicle
Any vesicle that is part of the extracellular region.
Identifier: GO:1903561
Parent terms: is a vesicle; is a extracellular membrane-bounded organelle
Child terms with annotated genes: extracellular exosome (81); prominosome (2); microvesicle (6)
